Basal transcription factors
Homo sapiens, miEAA, KEGG mature

microRNAs (600):
hsa-miR-23b-3p, hsa-miR-6771-3p, hsa-miR-6088, hsa-miR-1234-3p, hsa-miR-550a-3p, hsa-miR-31-5p, hsa-miR-15b-3p, hsa-miR-548ay-5p, hsa-miR-181b-5p, hsa-miR-548ap-5p, hsa-miR-4522, hsa-miR-548d-5p, hsa-miR-340-5p, hsa-miR-16-5p, hsa-miR-6077, hsa-miR-302a-3p, hsa-let-7e-5p, hsa-miR-548av-3p, hsa-miR-921, hsa-miR-548c-3p, hsa-miR-4675, hsa-miR-518f-5p, hsa-miR-4420, hsa-miR-5580-3p, hsa-miR-4434,
hsa-miR-4776-3p, hsa-miR-2052, hsa-miR-4770, hsa-miR-5698, hsa-miR-6807-5p, hsa-miR-3675-3p, hsa-miR-3159, hsa-miR-3612, hsa-miR-4493, hsa-miR-548av-5p, hsa-miR-5697, hsa-miR-8064, hsa-miR-150-5p, hsa-miR-651-3p, hsa-miR-6780b-5p, hsa-miR-6829-5p, hsa-miR-4504, hsa-miR-559, hsa-miR-548ab, hsa-miR-3148, hsa-miR-99a-5p, hsa-miR-7-5p, hsa-miR-500a-3p, hsa-miR-6744-3p, hsa-miR-98-5p,
hsa-miR-3160-3p, hsa-miR-324-3p, hsa-miR-342-3p, hsa-miR-1303, hsa-miR-6867-3p, hsa-miR-142-5p, hsa-miR-506-3p, hsa-miR-767-5p, hsa-miR-4645-5p, hsa-miR-4725-3p, hsa-miR-5684, hsa-miR-1226-3p, hsa-miR-95-5p, hsa-miR-106b-5p, hsa-miR-6783-5p, hsa-miR-7162-3p, hsa-miR-204-5p, hsa-miR-1265, hsa-miR-6878-3p, hsa-miR-122-5p, hsa-miR-4685-3p, hsa-miR-6079, hsa-miR-504-3p, hsa-miR-6134, hsa-miR-548bb-3p,
hsa-miR-493-5p, hsa-miR-4680-5p, hsa-miR-194-3p, hsa-miR-586, hsa-miR-143-3p, hsa-miR-4786-3p, hsa-miR-4309, hsa-miR-4270, hsa-miR-583, hsa-miR-500a-5p, hsa-miR-30b-5p, hsa-miR-1289, hsa-miR-580-3p, hsa-miR-4495, hsa-miR-765, hsa-miR-363-3p, hsa-miR-657, hsa-miR-7107-5p, hsa-miR-6743-3p, hsa-miR-526a-5p, hsa-miR-4757-5p, hsa-miR-3190-3p, hsa-miR-623, hsa-miR-6124, hsa-miR-4516,
hsa-miR-548h-3p, hsa-miR-548aq-5p, hsa-miR-548j-3p, hsa-miR-5002-5p, hsa-miR-561-3p, hsa-miR-6716-5p, hsa-miR-302f, hsa-miR-6761-5p, hsa-miR-3174, hsa-miR-431-5p, hsa-miR-423-5p, hsa-miR-6814-5p, hsa-miR-335-5p, hsa-miR-3613-3p, hsa-miR-6791-3p, hsa-miR-4271, hsa-miR-548z, hsa-miR-6500-3p, hsa-miR-548as-3p, hsa-miR-4760-3p, hsa-miR-6829-3p, hsa-miR-4487, hsa-miR-548ae-3p, hsa-miR-3689d, hsa-miR-6844,
hsa-miR-4703-5p, hsa-miR-607, hsa-miR-548d-3p, hsa-miR-3671, hsa-miR-200c-5p, hsa-miR-6778-3p, hsa-miR-18b-5p, hsa-miR-4430, hsa-miR-520d-3p, hsa-miR-5004-5p, hsa-miR-15a-5p, hsa-miR-19b-2-5p, hsa-miR-6165, hsa-miR-375-3p, hsa-miR-6892-3p, hsa-miR-223-5p, hsa-miR-6508-3p, hsa-miR-6507-3p, hsa-miR-124-3p, hsa-miR-5699-5p, hsa-miR-4694-3p, hsa-let-7a-5p, hsa-miR-4293, hsa-miR-484, hsa-miR-5189-3p,
hsa-miR-3677-5p, hsa-miR-4438, hsa-miR-548aq-3p, hsa-miR-6508-5p, hsa-miR-5692a, hsa-miR-144-3p, hsa-miR-3135b, hsa-miR-519b-5p, hsa-miR-214-5p, hsa-miR-24-3p, hsa-miR-4307, hsa-miR-4534, hsa-miR-6838-5p, hsa-miR-30a-5p, hsa-miR-122-3p, hsa-miR-619-5p, hsa-miR-215-5p, hsa-miR-421, hsa-miR-25-3p, hsa-miR-877-5p, hsa-miR-4284, hsa-miR-7847-3p, hsa-miR-5702, hsa-miR-8080, hsa-miR-181b-2-3p,
hsa-miR-302b-3p, hsa-miR-643, hsa-miR-30e-5p, hsa-miR-548ah-3p, hsa-miR-7515, hsa-miR-302e, hsa-miR-6800-3p, hsa-miR-3977, hsa-miR-5696, hsa-miR-450b-5p, hsa-miR-3942-5p, hsa-miR-372-3p, hsa-miR-548v, hsa-miR-5001-5p, hsa-miR-3191-3p, hsa-miR-6889-5p, hsa-miR-5692b, hsa-miR-203b-3p, hsa-miR-548am-5p, hsa-miR-548g-3p, hsa-miR-4318, hsa-miR-136-3p, hsa-miR-4441, hsa-miR-365a-5p, hsa-miR-664a-3p,
hsa-miR-451b, hsa-miR-186-5p, hsa-miR-6833-5p, hsa-miR-548at-5p, hsa-miR-511-3p, hsa-miR-497-5p, hsa-miR-137-3p, hsa-miR-4724-5p, hsa-miR-6514-5p, hsa-miR-3910, hsa-miR-1910-3p, hsa-miR-4742-3p, hsa-miR-1827, hsa-miR-3714, hsa-miR-218-5p, hsa-miR-520c-3p, hsa-miR-548ay-3p, hsa-miR-548ac, hsa-miR-548i, hsa-miR-3199, hsa-miR-4445-5p, hsa-miR-520e-3p, hsa-miR-501-5p, hsa-miR-4789-5p, hsa-miR-4789-3p,
hsa-miR-6823-5p, hsa-miR-20b-5p, hsa-miR-92b-3p, hsa-miR-4726-5p, hsa-miR-495-5p, hsa-miR-197-3p, hsa-miR-4668-5p, hsa-miR-3675-5p, hsa-miR-6506-5p, hsa-miR-5787, hsa-miR-3658, hsa-miR-92a-3p, hsa-miR-107, hsa-miR-362-3p, hsa-miR-1252-5p, hsa-miR-1276, hsa-miR-335-3p, hsa-miR-5584-5p, hsa-miR-520g-3p, hsa-miR-3121-3p, hsa-miR-3194-3p, hsa-miR-4469, hsa-miR-4640-5p, hsa-miR-491-5p, hsa-miR-32-5p,
hsa-miR-33a-5p, hsa-miR-5589-5p, hsa-miR-7703, hsa-miR-2277-3p, hsa-miR-21-5p, hsa-miR-6504-3p, hsa-miR-4482-5p, hsa-miR-3943, hsa-miR-6507-5p, hsa-miR-562, hsa-miR-4311, hsa-miR-221-3p, hsa-miR-6760-5p, hsa-miR-1285-5p, hsa-miR-6758-5p, hsa-miR-1324, hsa-miR-6792-5p, hsa-miR-1-3p, hsa-miR-188-5p, hsa-miR-5692c, hsa-miR-302d-3p, hsa-miR-18a-3p, hsa-miR-1252-3p, hsa-miR-129-5p, hsa-miR-466,
hsa-miR-4803, hsa-miR-574-5p, hsa-miR-4731-5p, hsa-miR-548aa, hsa-miR-6727-3p, hsa-miR-4279, hsa-miR-4763-5p, hsa-let-7c-5p, hsa-miR-3198, hsa-miR-302c-3p, hsa-miR-92a-1-5p, hsa-miR-6811-3p, hsa-miR-6884-5p, hsa-miR-19b-1-5p, hsa-miR-3934-3p, hsa-miR-762, hsa-miR-424-5p, hsa-miR-3609, hsa-miR-143-5p, hsa-miR-935, hsa-miR-6842-3p, hsa-miR-548j-5p, hsa-miR-4747-5p, hsa-miR-4486, hsa-miR-4760-5p,
hsa-miR-505-3p, hsa-miR-155-5p, hsa-miR-6499-3p, hsa-miR-3907, hsa-miR-548ah-5p, hsa-miR-522-5p, hsa-miR-4480, hsa-miR-8052, hsa-miR-10a-5p, hsa-miR-103a-3p, hsa-miR-361-5p, hsa-miR-10a-3p, hsa-miR-523-5p, hsa-miR-485-5p, hsa-miR-5689, hsa-miR-766-5p, hsa-let-7b-5p, hsa-miR-766-3p, hsa-miR-4643, hsa-miR-4657, hsa-miR-4652-5p, hsa-miR-6512-3p, hsa-miR-5011-5p, hsa-miR-494-3p, hsa-miR-6089,
hsa-miR-5089-5p, hsa-miR-4508, hsa-miR-4491, hsa-miR-548b-5p, hsa-miR-4649-3p, hsa-miR-8055, hsa-miR-6780b-3p, hsa-miR-520c-5p, hsa-miR-367-3p, hsa-miR-7114-5p, hsa-miR-411-5p, hsa-miR-665, hsa-miR-4741, hsa-miR-1180-3p, hsa-miR-1250-3p, hsa-miR-4695-3p, hsa-miR-1587, hsa-miR-4777-5p, hsa-miR-7113-3p, hsa-miR-196a-5p, hsa-miR-378a-5p, hsa-miR-190a-3p, hsa-miR-663b, hsa-miR-4492, hsa-miR-596,
hsa-miR-4524a-3p, hsa-miR-153-5p, hsa-miR-4287, hsa-miR-548am-3p, hsa-miR-4673, hsa-miR-518d-5p, hsa-miR-3130-5p, hsa-miR-5590-3p, hsa-miR-377-5p, hsa-miR-761, hsa-miR-647, hsa-miR-211-3p, hsa-miR-6828-5p, hsa-miR-548ad-5p, hsa-miR-6880-5p, hsa-miR-519c-5p, hsa-miR-199a-3p, hsa-miR-3620-5p, hsa-miR-4448, hsa-miR-664b-3p, hsa-miR-526b-3p, hsa-miR-219a-1-3p, hsa-miR-329-3p, hsa-miR-4642, hsa-miR-4484,
hsa-miR-4324, hsa-miR-508-5p, hsa-miR-603, hsa-miR-642a-5p, hsa-miR-6856-5p, hsa-miR-6851-5p, hsa-miR-373-3p, hsa-miR-5008-5p, hsa-miR-100-3p, hsa-miR-6878-5p, hsa-miR-4537, hsa-miR-8485, hsa-miR-93-5p, hsa-miR-548ak, hsa-miR-6866-3p, hsa-miR-1301-3p, hsa-miR-8082, hsa-miR-4325, hsa-miR-548e-5p, hsa-miR-15b-5p, hsa-miR-100-5p, hsa-miR-4716-5p, hsa-miR-548y, hsa-miR-1260b, hsa-miR-3189-5p,
hsa-miR-106a-5p, hsa-miR-192-5p, hsa-miR-6800-5p, hsa-miR-891b, hsa-miR-877-3p, hsa-miR-3202, hsa-miR-9-5p, hsa-miR-4755-3p, hsa-miR-6754-5p, hsa-miR-96-5p, hsa-miR-3652, hsa-miR-557, hsa-miR-650, hsa-miR-338-5p, hsa-miR-4505, hsa-miR-96-3p, hsa-miR-548a-5p, hsa-miR-6810-5p, hsa-miR-4498, hsa-miR-551b-5p, hsa-miR-3646, hsa-miR-6777-5p, hsa-miR-4691-5p, hsa-miR-7154-3p, hsa-miR-132-3p,
hsa-miR-448, hsa-miR-6083, hsa-miR-6847-3p, hsa-miR-8061, hsa-miR-214-3p, hsa-miR-3924, hsa-miR-3921, hsa-miR-6739-3p, hsa-miR-548aj-3p, hsa-miR-548ae-5p, hsa-miR-299-3p, hsa-miR-19a-5p, hsa-miR-101-3p, hsa-miR-5680, hsa-miR-20a-5p, hsa-miR-4728-3p, hsa-miR-1206, hsa-miR-548t-3p, hsa-miR-18a-5p, hsa-miR-205-5p, hsa-miR-29c-5p, hsa-miR-5693, hsa-miR-671-5p, hsa-miR-3944-5p, hsa-miR-1913,
hsa-miR-1200, hsa-miR-6792-3p, hsa-miR-139-5p, hsa-miR-615-3p, hsa-miR-659-3p, hsa-miR-4758-3p, hsa-miR-3135a, hsa-miR-3680-3p, hsa-miR-186-3p, hsa-miR-548at-3p, hsa-miR-4684-5p, hsa-miR-548k, hsa-miR-519a-5p, hsa-miR-1976, hsa-miR-1197, hsa-miR-6893-5p, hsa-miR-6832-5p, hsa-miR-507, hsa-miR-7151-3p, hsa-miR-548bb-5p, hsa-miR-8060, hsa-miR-548an, hsa-miR-30c-5p, hsa-miR-3688-3p, hsa-miR-6076,
hsa-miR-4432, hsa-miR-8054, hsa-miR-410-3p, hsa-miR-4662a-5p, hsa-miR-3190-5p, hsa-miR-219b-3p, hsa-miR-193b-3p, hsa-miR-519d-3p, hsa-miR-4656, hsa-miR-4294, hsa-miR-383-3p, hsa-miR-4696, hsa-miR-6853-3p, hsa-miR-6511a-5p, hsa-miR-3115, hsa-miR-4252, hsa-miR-940, hsa-miR-3144-5p, hsa-miR-1297, hsa-miR-548as-5p, hsa-miR-520b-3p, hsa-miR-365b-5p, hsa-miR-548ar-5p, hsa-miR-26b-5p, hsa-miR-4531,
hsa-miR-1229-3p, hsa-miR-6832-3p, hsa-miR-4708-5p, hsa-miR-4780, hsa-miR-558, hsa-miR-5196-5p, hsa-miR-26a-5p, hsa-let-7f-5p, hsa-miR-542-3p, hsa-miR-4735-3p, hsa-miR-4722-3p, hsa-miR-6516-5p, hsa-miR-1247-3p, hsa-miR-2681-3p, hsa-miR-6715b-3p, hsa-miR-3941, hsa-miR-518e-5p, hsa-miR-298, hsa-miR-548ap-3p, hsa-miR-548x-3p, hsa-miR-3178, hsa-miR-5589-3p, hsa-miR-6086, hsa-miR-5703, hsa-miR-192-3p,
hsa-miR-580-5p, hsa-miR-3619-5p, hsa-miR-6720-5p, hsa-miR-6869-5p, hsa-miR-4524b-3p, hsa-miR-383-5p, hsa-miR-106a-3p, hsa-miR-548au-5p, hsa-miR-195-5p, hsa-miR-520a-3p, hsa-miR-4786-5p, hsa-miR-7977, hsa-miR-1260a, hsa-miR-5093, hsa-miR-548w, hsa-miR-4465, hsa-miR-4460, hsa-miR-548c-5p, hsa-miR-512-3p, hsa-miR-30d-5p, hsa-miR-770-5p, hsa-miR-517-5p, hsa-miR-4653-5p, hsa-miR-1305, hsa-miR-6867-5p,
hsa-miR-6797-3p, hsa-miR-1224-3p, hsa-miR-6838-3p, hsa-miR-545-5p, hsa-miR-6501-3p, hsa-miR-6849-3p, hsa-miR-6728-3p, hsa-miR-423-3p, hsa-miR-196a-3p, hsa-miR-199b-5p, hsa-miR-181b-3p, hsa-miR-17-5p, hsa-miR-6890-5p, hsa-miR-544b, hsa-miR-7705, hsa-miR-5694, hsa-miR-181a-5p, hsa-miR-548h-5p, hsa-miR-8081, hsa-miR-6768-3p, hsa-miR-4727-3p, hsa-miR-374b-5p, hsa-miR-548l, hsa-miR-3664-5p, hsa-miR-19a-3p,
hsa-miR-6514-3p, hsa-miR-19b-3p, hsa-miR-548o-5p, hsa-miR-1277-5p, hsa-miR-579-3p, hsa-miR-4793-3p, hsa-miR-211-5p, hsa-miR-2276-5p, hsa-miR-7158-3p, hsa-miR-455-3p, hsa-miR-1178-5p, hsa-miR-8067, hsa-miR-5579-5p, hsa-miR-548s, hsa-miR-660-3p, hsa-miR-6747-3p, hsa-miR-6759-3p, hsa-miR-1283, hsa-miR-3926, hsa-miR-6808-5p, hsa-miR-125b-5p, hsa-miR-320a-3p, hsa-miR-4707-3p, hsa-miR-4422, hsa-miR-520h
